# membrane depolarization during cardiac muscle cell action potential

Organism: Homo sapiens
Source: Gene Ontology annotations
Aspect: biological process
Evidence codes: IBA biological aspect of ancestor; IC inferred by curator; IEA electronic annotation; IMP mutant phenotype; ISS sequence or structural similarity; TAS traceable author statement

The process in which cardiac muscle cell membrane potential changes in the depolarizing direction from the negative resting potential towards the positive membrane potential that will be the peak of the action potential.

Genes annotated directly (15):
- ATP1A2 (ATPase Na+/K+ transporting subunit alpha 2): involved in, TAS PMID:23608603
- ANK3 (ankyrin 3): involved in, ISS
- SCN5A (sodium voltage-gated channel alpha subunit 5): involved in, IMP PMID:21895525; ISS; IEA
- HCN4 (hyperpolarization activated cyclic nucleotide gated potassium channel 4): involved in, IC PMID:10228147
- SCN4B (sodium voltage-gated channel beta subunit 4): involved in, IMP PMID:17592081; IBA
- KCNJ2 (potassium inwardly rectifying channel subfamily J member 2): involved in, TAS PMID:20086079
- SPTBN4 (spectrin beta, non-erythrocytic 4): involved in, ISS; IEA
- HCN2 (hyperpolarization activated cyclic nucleotide gated potassium and sodium channel 2): involved in, IC PMID:10228147
- SCN3B (sodium voltage-gated channel beta subunit 3): involved in, IMP PMID:21051419; IBA
- SLC8A1 (solute carrier family 8 member A1): involved in, TAS PMID:23608603
- CAMK2D (calcium/calmodulin dependent protein kinase II delta): involved in, ISS
- SCN1B (sodium voltage-gated channel beta subunit 1): involved in, IMP PMID:19808477; IBA; IEA; ISS PMID:17884088
- SCN2B (sodium voltage-gated channel beta subunit 2): involved in, IMP PMID:19808477; IBA
- CACNA1D (calcium voltage-gated channel subunit alpha1 D): involved in, IC PMID:21859974
- CACNA1C (calcium voltage-gated channel subunit alpha1 C): involved in, IMP PMID:15454078

Further genes annotated to more specific terms (5):
- ANK2 (ankyrin 2)
- CACNA1G (calcium voltage-gated channel subunit alpha1 G)
- CACNA2D1 (calcium voltage-gated channel auxiliary subunit alpha2delta 1)
- CACNB2 (calcium voltage-gated channel auxiliary subunit beta 2)
- TRPM4 (transient receptor potential cation channel subfamily M member 4)

Identifier: GO:0086012
Parent terms: is a membrane depolarization during action potential; part of cardiac muscle cell action potential
Child terms with annotated genes: membrane depolarization during AV node cell action potential (5); membrane depolarization during SA node cell action potential (5); membrane depolarization during Purkinje myocyte cell action potential (3); membrane depolarization during bundle of His cell action potential (3); membrane depolarization during atrial cardiac muscle cell action potential (3)
